common myeloid progenitor (CMP), bonemarrow pelvis
Homo sapiens, Human Reference Atlas ASCT+B tables

Located in: Bone marrow
Organ: bonemarrow pelvis
References: DOI: 10.1038/ni.1889

Gene markers (5):
CYTL1, MEST, GATA2, HPGDS, SERPINB1

Protein markers (9):
CD123lo, CD135+, CD14-, CD16-, CD3-, CD34+, CD38+, CD45RA-, CD56+
